Organism: Danio rerio
Source: Alliance of Genome Resources disease annotations
Evidence codes: IEA electronic annotation

Associated genes (1):
- snf8 (SNF8 subunit of ESCRT-II): implicated via orthology, IEA based on SNF8 (Hsa)

Disease: developmental and epileptic encephalopathy 115
A developmental and epileptic encephalopathy that is characterized by severe developmental delay and epileptic encephalopathy, massive reduction of white matter, hypo-/aplasia of the corpus callosum, neurodevelopmental arrest, and early death and that has material basis in homozygous or compound heterozygous mutation in the SNF8 gene on chromosome 17q21.
Identifier: DOID:0051087
Synonyms: DEE115
Parent terms: is a autosomal recessive disease; is a developmental and epileptic encephalopathy
